CL-34
Homo sapiens, Harmonizome dataset Klijn et al., Nat. Biotechnol., 2015 Cell Line Gene Expression Profiles

cell line derived from large_intestine (Cancer Cell Line Encyclopedia)

Set type: cell line
Association: gene-cell line associations by differential expression of gene across cell lines
Measurement: gene expression by RNA-seq

High expression (1187):
ADCK1, SETD3, IDI2, GLOD4, EIF5B, MTIF2, COA3, LGALS3, RPAIN, GSTK1, C6orf136, LSMEM2, BCCIP, MAPKAPK5, EPB41L2, AIMP1, TIMM23, PSMA3, ZNF511, SUPT4H1, SLC46A3, AHSA1, GEMIN8, PLIN2, HSPA6,
MRPL1, GNL3, HSPE1, PDSS1, MRPS18B, PUDP, PA2G4P4, TMED6, GSDMB, TAMM41, RPP38, LGALS4, TMEM253, METTL5, CHST5, NAE1, EPB41L4B, TIPIN, ZDHHC6, MTFMT, RSPH1, TST, MTIF3, CLIC1, ACADVL,
NOLC1, SLC2A4, NEK3, MTRES1, GSDMA, CHCHD4, COX5A, HSPE1-MOB4, CCDC51, LIAS, MIX23, SUGT1, DHX32, C1QBP, ABHD17C, CIAO2A, APTX, ZNF232, TSC22D1, GSKIP, MPDU1, SSB, GNPNAT1, GPX2, SUPV3L1,
DNAI4, HIBCH, LSM2, DAPK2, XPNPEP1, SAP18, PPP1R11, FARSB, MTCH2, NOP16, SPR, ALG5, TMEM54, SRR, SLC12A2, MUC12, PSMG2, TSPOAP1-AS1, SFXN4, FRA10AC1, DDX56, BORCS7, CALML4, GCSHP3, TXN,
RIDA, NUDT5, PBDC1, HDDC3, ETS2, NDUFA9, PPP1R36, TSPAN3, NR4A2, RPL36AL, ZSWIM7, MED11, WASHC3, NUFIP1, ALDH1B1, MUC3B, ZC2HC1C, CDC123, ETHE1, TTC19, NIFK, POLR1C, LARP7, PSMG1, RBM17,
ZDHHC3, SUCLG1, IFT88, MCCD1, ATP5F1C, PAQR8, MUC3A, THNSL1, MCMBP, NME7, GLRX5, ALDH18A1, POP5, PPID, ACRBP, PSMG3, HOXB7, DNAJC15, FAM204A, MANSC1, CLDN7, TXLNG, MRPS9, IDNK, ABRACL,
HECTD3, KRCC1, RAB11A, AP5M1, MRPL46, CFAP43, VPS25, EMC8, KLF5, YBX2, C10orf143, RAB15, CFDP1, SDHAF3, CEBPZOS, GPD1, HACD3, NSMCE4A, LY6G5C, GRPEL1, TMEM74B, PCBD1, CCDC59, PKDREJ, SLC44A4,
PLEK2, POMP, CMAS, CASP6, MED4, MPIG6B, ACSL5, NRARP, PRELID2, PA2G4, MRPS16, GHITM, ETFA, KHK, THEM4, SYAP1, MRPL50, FAHD1, EEF1AKMT1, KIF9, HMGN4, STOX1, ABHD11, NIFK-AS1, LYG1,
EIF1AX, SNORD102, PPIG, OLA1, ACAA2, CHCHD1, IL17RB, SNORD14E, ERN2, PALB2, RPGR, NSMCE1, DDAH1, THOC7, COQ3, MT-TK, NOX1, LYAR, SPG21, BCL2L15, AIMP2, CYB5B, C15orf40, UCHL3, DDX39B,
SLIRP, EIF2S1, ATP6V1G2-DDX39B, MRRF, PLEKHG6, TMEM70, MRPL57, CDHR5, ATP1B1, TNFSF12-TNFSF13, SMIM3, EPCAM, SLC68A1, GPHN, CEBPZ, CFAP298, GRSF1, TNFSF13, GLS2, CAPN12, TRABD2A, CHRNE, SMNDC1, TXNDC17, PRR15L,
DHRS7B, DICER1-AS1, CMTM6, CMC1, AIFM3, RASL11A, MRPS35, CSNK2B, CYP3A5, STXBP3, SLC18A2, HILPDA, EPHB2, HAUS2, CMPK1, INTS10, BIK, PPIL6, PLS1, TMEM45B, MT-TM, TRIM2, HAUS1, ITPKA, CRYL1,
CSTF2, YWHAH, UQCR10, ZNG1A, PSMA4, CNTD1, IFT74, RNF167, POLE2, MT-TL1, LDHD, NUDC, IMP3, HDHD3, SRSF5, RIBC1, BAG1, FCGBP, NDUFAF2, MT-TI, GON7, ESD, ATP5MJ, C9orf152, AGMAT,
RAPGEFL1, NT5DC3, CCDC25, PSME3IP1, DENND4C, CLCN3, CIDEC, DDX1, CD9, SLC3A1, TTC38, CIB1, BMP4, FUT2, TM2D3, NPRL2, PSMB8, SNW1, PCNA, MSH4, NEIL2, CSTB, RPS6KA1, MRPL3, MRPL39,
SACK1E, CPT2, CCNI2, TIMCC, MT-TQ, MYCBP, ADORA2B, SF3B6, HSPA14, MPHOSPH10, ECE2, CCDC32, GJA9-MYCBP, OXSM, CES2, PSMD14, ZC3H15, SH3BGRL2, CMTM8, GTF3A, PDCD6IP, LAD1, HOXB9, MPI, PIGF,
SLC25A20, CLYBL, TLCD1, PKP2, COX16, SMIM20, FAM86FP, DGAT1, MTRF1, INTS14, LTV1, EPHB3, TTC12, CYP1A1, RPL21, GET1, HSD17B4, SDCBP2, FBXO25, TRMT5, PPCS, PEX11A, MINPP1, KIAA2013, MT-TP,
PDCD2, ARRB2, ARSD, COX10, AFG2B, JAGN1, KCNQ1, CFAP70, FBXO34, TRAPPC2, SLC25A15, MLYCD, AKR7L, ATP1A1-AS1, IDH3A, DUS2, MRPL22, KGD4, IP6K2, MAIP1, FXN, SRP14-DT, SDHD, CCDC112, ATP5MK,
USP50, EBPL, MLEC, NR1D1, BATF2, CIAO2B, TEX264, S100A14, MRPL48, EIF4EBP3, CNOT10, HSPD1, SIRAL2, ARHGEF10L, GTF2F2, SSBP1, SIGMAR1, PARP4, HPCA, LOC100506476, GLB1L2, ELMO3, RTRAF, GTF2E2, MGST2,
CENPS, MT-TN, CALM1, DTWD1, ERH, BTNL9, GDI2, PPA1, ACP1, MRPL16, BEST1, PAXIP1-DT, GMDS, C10orf95-AS1, C6orf47, HNRNPF, RAB10, RNF39, TBX6, FAM131B, MED6, GUCY2C, MITD1, FAM162A, MCEE,
CFAP36, MMEL1, SDAD1, CD164, MCAT, PDE4C, C1GALT1C1, KRTCAP3, TMEM59, GALE, TTLL13, COPZ1, LSM5, SMKR1, MRTO4, RAB20, HDAC1, MIPEP, ABHD6, ATP6V1E2, THAP9-AS1, MT-CO2, MSRB2, PODNL1, ECHS1,
NOSTRIN, TXNDC12, RPF1, SYNJ2BP-COX16, TRMT10C, ADCY4, SEC61A2, RRP9, UBE2N, CA9, UBAC2, NDUFAF1, LOC100507564, FSAF1, PDIA3, EEF2KMT, AAGAB, CANT1, MRPL58, GOT1, PTCD3, ZRSR2, KARS1, ABITRAM, PNPO,
PYM1, LRRC75A, STX18, FOS, RNF25, SMPD2, CCNK, MRPS33, SLC25A28, TCAIM, PSMA5, ADAP1, RWDD2B, CNOT11, UFM1, RNR2, ACADS, MISP, PFDN6, SMIM26, TBC1D4, IWS1, VRK1, CRLS1, EME1,
ENOPH1, CES3, MAP2K4, HSD11B2, EIF3J, MRPL42, PRMT5-AS1, TMEM126B, HSDL2, PGAP2, NUP88, RPL26, BDH1, TOMM5, MAPKAPK5-AS1, MUC6, HSBP1L1, GPS2, PCID2, HMGCL, GDE1, SNORA72, SLBP, C17orf58, LINC00673,
RPIA, SPRYD7, TNS4, CNBP, ANKRD37, DNAJA2, AKAP1, PTGDR2, ACYP1, CLPX, DUS1L, NSRP1, VDR, ABT1, MAOA, TERF2, IFI27, PPP2R5A, RAMAC, POLR1D, CYSTM1, NGRN, HSPA1B, AXDND1, PINX1,
MLXIPL, MPHOSPH6, SOD1, LOC100507217, PLPBP, MICU2, KIN, SIAH1, RAD51B, TMEM102, DDX28, MRPL18, SNRPA1, SLC16A1, MIR4700, MORF4L1, TMEM42, PAFAH2, SHF, NDUFAF4, GALK2, SPAG5-AS1, NT5DC1, SEMA4G, RGMB,
EXOSC8, TIAL1, MTPAP, TSLIG1, PPARA, MT-ND4L, MED14, DNAJC17, AAMP, SNU13, SNHG10, APOBR, CARS2, RARS2, SCO1, RPF2, EXOSC7, CFAP263, LRRC56, PNP, STX3, TRIM26, FBXL22, LOC284023, CLN3,
ITGA6, COQ9, RPS24, CAPN5, PREP, MRM3, TMT1B, ERCC6L2-AS1, LOC100506518, S100A5, INPP1, EIF5A, BUD31, PGAM5, GAR1, BRCC3, CENPS-CORT, TCEA3, TXNIP, TGIF1, MTHFD1, GUF1, TOMM20L, CLN5, SPATA17,
UTP6, RPP25, MT-TE, AKAP3, PRPF18, AFG3L1P, CDC16, MPHOSPH8, PBLD, NPC1L1, DQX1, DLEC1, ACSM3, TRMT6, SLC35A1, NOP58, DENND10, CAAP1, EIF3I, PEX7, AKR7A3, ATP5MC1, CD46, CCNO, RALA,
VPS29, SFR1, C9orf85, DLST, NT5C3A, ITPK1, TMEM161B-DT, PPP2R2A, ELOA-AS1, PAPSS2, SLC27A4, HLA-F, ATP5ME, COASY, SRPK1, DFFB, TLCD2, CTBP2, CASK, NOS3, CD58, ZMYND12, GCOM1, CYB5A, SBSPON,
USP3, ILKAP, NDUFAB1, TMEM80, EIF4A1, MT-TA, NT5C1B-RDH14, PALD1, AMACR, ZNF165, DRAM2, GCH1, MRPL17, UTP11, TMEM208, OFD1, C1QTNF3-AMACR, TRMU, COPS2, RDH5, UBE2F-SCLY, DRG1, SLC1A1, AFG3L2, COX7C,
PARL, HCP5, ZMYND15, PITPNA, SPNS2, ODR4, GRTP1, RTN4IP1, ERP44, IFT20, HMGA1P4, RBM26-AS1, CCNP, PDCD6, ALDH2, XTBD1, PTER, OVGP1, UTP4, KDM7A-DT, DNAH6, RNF149, ATG3, TTC16, ALG2,
ALDH3A2, STAMBPL1, FASTKD1, SMIM11, ECHDC1, NAPG, MRPS22, PANK1, TAF12, NOL10, TCF7, COX18, PARG, SS18L2, DLG5-AS1, EIF4A3, MYH15, VSIG10, TCF7L2, HMBS, HSD17B12, ATP5MF-PTCD1, C14orf119, OVCA2, TPRN,
SAMD13, MRPL43, SLC25A11, FAM86C2P, SNX22, TIMM9, LYRM1, ATP5MC3, EXOSC3, EIF4E, LARP4B, C9orf78, DNAAF2, ATG9B, XPA, STK39, PPIH, MIPEPP3, CBY1, CCT2, SUCLA2, TXNL1, TSPAN1, XPO4, PSPC1,
GNL2, NET1, NDUFA8, CNNM3, EBAG9, METAP1, SNHG29, NUP37, SIAE, TUSC2, ADIRF, MRPL44, NOPCHAP1, PRXL2B, TRIM7, RCL1, CYB5D1, PELI1, MRPL47, SLC67A1, STN1, PAGR1, SNORD50A, SPATA7, TFDP1,
YBEY, RAD51, NIPA2, WDR77, RNF43, SLC39A5, NIP7, SERPINB1, ZP3, STX8, ANO9, DDC, VDAC1, LACTB2, CHMP2B, UTP14A, RSL1D1, CAMK2N1, CINP, ASF1B, SKA3, FTH1, MLKL, MIR1307, MT-TC,
CAMKMT, CCDC122, EIPR1, USP37, KPNA3, ORMDL1, TMEM68, GCFC2, ERI2, GTPBP4, DPM2, GPR35, ADIRF-AS1, ZNF169, H19, PRDX3, OXNAD1, DHFR2, MAGEF1, ZDHHC4, LINC00467, CYB5D2, NDUFS3, CAT, SYF2,
USP3-AS1, POLDIP2, PDAP1, LAGE3P1, GNE, ELF3, PTCD1, UQCRC2, ANAPC16, TNFRSF1B, OARD1, MARK3, PPIL4, RPA2, STOML2, LOC100507577, NBL1, FTH1P3, COPS3, GOT2, PRR5, TMEM62, CCDC73, GEMIN8P4, NOP10,
PPP1R7, MIR4647, TLCD3A, DHRS11, BAG5, EXOSC9, BRK1, PRSS8, TPRG1L, TIMM22, MICOS10-NBL1, BCDIN3D, MTHFS, OMA1, ARG2, CENPV, MIF4GD, RASSF3, CNPPD1, MT-TY, ANKRA2, LOC100289361, ANG, COQ8A, RDH14,
CISD1, SATB2, CLDND2, TSR1, PITHD1, SNORD89, RAB25, PDSS2, YRDC, ACYP2, COPS6, HYPK, ATP2C2, RWDD1, RPL11, CYB561D2, CASC2, SMU1, BBIP1, BRD7, PPIB, VIPR1, METAP1D, SETD6, PAPOLA,
GCA, INTS12, MYO15B, PPIF, TSPAN15, MYO18A, SPCS1, MRPS5, EXOSC6, MAGOH, DIABLO, RMND1, GINS2, CBR1, SCLY, COMMD6, DCTPP1, AXIN2, GCLC, GALM, SEH1L, VIL1, EMG1, USP39, COQ5,
HEBP2, MT-TW, CDHR2, ATP1B3, ATP5MF, UQCRC1, MKKS, DHRS7, CD72, ZBED5-AS1, AHCYL2, HKDC1, PLEKHH1, GTF2A2, SDHB, PIGY, ST20-MTHFS, ZFAND6, CEPT1, PARP12, CPT1A, HGD, UCHL5, STX4, FUCA1,
BCKDHB, LOC100506248, SH3YL1, PPM1N, SNRPD1, PCGF6, RNASE4, TMEM165, SNHG3, GLUD1, VAC14-AS1, CCDC146, SLC67A1-AS, CBX3, CACYBP, LRPPRC, GATC, FIS1, CITED1, MRPS17, MEIG1, MTRNR2L8, MTRNR2L2, RNASEH2B, SPCS2P4,
ARRDC4, RN7SK, DUSP18, CHDH, DLEU1, NEBL, FAM111B, MIR4721, TOMM22, TRAF5, TIGD4, NAT1, RBIS, EIF2B2, SELENBP1, CATSPERZ, IL17D, AUP1, RRN3, GGCT, PLGRKT, MVP, FASTKD2, OTULINL, LPAR5,
BUB3, EIF3D, GABARAP, CCT6B, FAHD2CP, MKRN2OS, ZIC2, BKGD, MRPL42P5, UTP18, PTGES3, MT-TV, RFK, ERCC5, TTC41P, PROCR, TSFM, TMEM139, TMEM186, FAAH, FAM151A, AIFM2, EAPP, ZNF703, SLC35G1,
MYO5B, MED18, DPH6, SUMO1, MIR1244-1, NSMF, TMEM141, ITPA, ANAPC10, KCNK7, GTF2H4, ELL3, NIF3L1, CXCL16, NHEJ1, PET117, SH3D19, RAC1, ANKH, BIVM-ERCC5, DGLUCY, MIR4653, HINT2, ISCA1, MRPS31,
ABCE1, EFNB1, MDS2, SLC25A10, MYL12B, MRPL36, RNF6, CTDNEP1, UBXN8, ADD3, SHQ1, SNHG15, RPS26, TMEM52, FOSB, TUBGCP5, LOC100507395, KLHDC2, INTS6-AS1, PHF11, DERL2, FOXD2-AS1, MAP7, NUDT15, VPS26A,
TRAPPC2L, MIR4680, SCARNA13, SLC35D2, SNAPC5, SET, SARNP, UBE2D1, ATP6V1C2, MIEN1, LOC113230, ABHD3, FHIT, MT-TH, EBNA1BP2, DLL4, PARK7, SPON1, CCDC183, PPCDC, LEO1, MYB, WEE2-AS1, ALG1, ANP32A,
GSTO1, CHURC1, NANS, PP2D1, PITPNA-AS1, METTL23, PSME2, PRIMPOL, FGFBP3, HYKK, DKC1, ZFYVE21, TDRD3, SLC71A2, EFL1, PAXIP1-AS2, VDAC3, MRPL19, LOC100287042, EGLN3, MCM6, GLYCTK, UPF2, RPP14, ARID3C,
SCAMP2, CAMKK1, MKLN1-AS, CDS1, F12, SPATA13, SLC25A19, H2BC13, MRPS10, SLC18B1, CASP7, ATP5PO

Low expression (418):
TNK2-AS1, TYW2, NUP153, LOC100506354, SIN3B, CHD6, IL4I1, LOC100130172, LOC100130357, CREBBP, ZNF281, BOLA3-DT, SLX4, SCRIB, KRABD4, PDPK1, MLH1, TTBK2, SFXN5, SKIC3, SLC2A6, PIP5K1C, FNBP1, LTN1, MIR937,
BAG6, SNORD95, FAM229B, SAP130, CREB1, UBXN7, MROH8, TOGARAM1, CA14, PRR11, CRAMP1, CLASP1, FBXO41, LOC100506844, FBXO44, MIR4292, GUSBP4, TRAPPC2B, NBDY, CIC, ARID4B, INPP4A, KIDINS220, PRP4K, FAM168A,
TTC3P1, ZSCAN20, MON2, MIR877, PHTF2, MIR4687, AP2A1, ASPM, E2F3, ZNF496, CBX6, HSF2BP, UCKL1-AS1, LOC100286925, LOC100506379, MECP2, CENPF, TMEM185A, TP53TG5, ZNF776, PTPRCAP, MARF1, MTERF1, PRR12, RBMS1,
KIF14, HDGFL2, HIVEP1, BICRA, SMARCA5-AS1, PLIN4, CERK, SLC7A5P2, RDX, SENP1, HSPB6, DCTN1, PRDM10-DT, MBD5, PJA1, MAN2B1, SENP5, POGZ, WDPCP, SLC35F5, KIF17, FMR1-AS1, MIR555, CEP97, ZBED6,
CCDC106, ATF2, TRIM23, UBN1, LOC100289230, CLIC4, CKAP2L, SBNO2, SMC5-DT, LOC100287837, UGGT1, SRGAP2B, DYNC2H1, MIR4657, XRN1, LOC100508329, LOC100287049, FAM234B, RIC8A, SMIM30, MTCL2, LOC100652999, ARHGEF25, HYCC1, ZNF500,
RSF1, PHIP, WASHC1, KLHDC8B, SMG1P3, ETV3, PJA2, RBM12B, USP11, PHF1, NCOA2, PDZD2, TRIM46, GLYR1, EXOC2, H2BC20P, TBC1D9, SMAP1, DGCR6L, TMED8, ZNF586, ZNF780A, PIP4K2B, MIR1178, RYR1,
NUP214, RC3H2, FBXW11, DHX8, ZNF594, CMTM1, JRK, ATRN, SRGAP2, PHF20, LDHAL6A, CCNT1, PARP1, ZNF416, FXR1, KCTD21-AS1, APC, TMPO-AS1, BMPR2, FZR1, CUL7, LOC100506753, ATF5, ARAP1-AS2, VPS41,
SNORA56, DNAJB5, CARD8-AS1, FAM13B, TNRC6A, PHF13, ZNF211, H1-10-AS1, KIF20A, RAB3GAP2, CEP170, ZNF623, MED22, RBM12B-AS1, ARHGAP35, A1BG, MIR4742, DENND2C, IGF2R, KCTD10, TSC2, LINC00630, INCENP, QKI, ZNF350,
CLASP2, SPECC1L, RAD21-AS1, SUN2, NR1H2, LOC100129216, DIDO1, PKD2L2, LOC100128105, ELMO2, YTHDF3, LOC100507306, NEU3, SEC16A, SSC5D, CHM, MIR1914, SNORD77, CARD8, HSP90B3P, PHF21A, DMWD, PRRC2B, FEM1B, COL2A1,
CCDC148, KNL1, RFX1, NCOR2, MYO9A, LOC652276, FKRP, COL5A2, ASXL1, TAOK1, MPHOSPH9, HUWE1, SLC37A2, SNX12, ZNF84, HOOK3, LOC100288162, JARID2, ASXL2, QSER1, CIT, UVRAG, CMTM3, CCDC157, TYK2,
H4C16, GTF2A1, NUP62, BNIPL, B3GAT2, MIR3653, HLTF, AP1M1, CYTH2, MIR3176, RGP1, PLEKHO1, MED12, RPS6KC1, LOC100507071, LOC100294362, LOC407835, USP35, LOC100268168, CKAP5, ZNF658, ABL2, LOC646214, PTPN1, BOD1L1,
ZFP91-CNTF, AK8, KLF7, HIPK3, PIK3CA, ZNF134, KMT2B, ZNF322, SNORD125, ZNF646, LOC100288069, MSMP, TBC1D25, KMT2D, PACS1, RAD54L2, MIR4263, NRF1, DIP2B, NEK1, TBC1D17, ZNF551, ZNF417, DYNC1H1, CILP2,
ZSWIM4, MEF2D, METTL22, CDK5RAP2, VPS13D, NCOA3, SLC35E3, TBC1D7, NPTXR, CTSL, VPS35L, KCTD7, LINC00471, SENP7, ZNF106, ATF7, MAST1, SLC2A4RG, PKD1L2, ATM, ZNF335, DCP2, LOC654841, PXDC1, GMEB2,
SETD1B, PABIR3, ELOVL5, RNF19A, PI4KA, DNAAF9, MIR4749, ULK1, GRAMD1A, ZNF32, CMYA5, FBXL19, HAPSTR1, RPN2, MRTFA, KIF4B, CENPE, SPDL1, CYP51A1-AS1, SMIM13, PTPRS, ARHGAP19-SLIT1, RAB11B, NEMP1, ETNK2,
NUP98, MED12L, NFE2L1, NRDC, LOC399491, ALG10B, MIAT, LOC100132356, DNAH14, C2CD3, IL11, GLIDR, LOC100506639, GPAA1, NAIF1, GUSBP15, ZNF732, SNAP47, LINC02878, MIR647, SON, SNX29, MIR1281, SDHAP2, GON4L,
GPR137, ZNF14, DUSP5, OSBPL8, LOC100128908, ZNF614, CDIP1, LNPEP, PLEKHG2, TNPO2, GNMT, DMXL1, CDYL, VLDLR, ST6GAL1, WDR91, ARHGEF17, ZNF407, VEZF1, KIF18B, CCNF, SCRN1, ARL6, SLC26A2, ZNF70,
FLYWCH1, ATF7IP, TMCC2, H1-4, USP49, PPM1F, MFAP3, DBF4B, GIT2, MAPK8IP1, MTNAP1, UBE2E2, ELL, ZNF512B, MINDY2, PFN4, NBAS, LOC100505620
